Organism: Homo sapiens
Source: miEAA, NPInter precursor

microRNAs (5):
hsa-mir-206, hsa-mir-216b, hsa-mir-411, hsa-mir-448, hsa-mir-6838

microRNA set: NONHSAG001041
